Organism: Arabidopsis thaliana
Source: Gene Ontology annotations
Aspect: molecular function
Evidence codes: IBA biological aspect of ancestor; IDA direct assay; IEA electronic annotation

Genes annotated directly (8):
- OTLD1 (OTU-like cysteine protease family protein): enables, IDA PMID:21690391
- AT1G69360 (T-box transcription factor, putative (DUF863)): enables, IDA PMID:40295864
- AT1G26620 (T-box transcription factor, putative (DUF863)): enables, IDA PMID:40295864
- AT1G13940 (T-box transcription factor, putative (DUF863)): enables, IDA PMID:40295864
- NUC-L2 (nucleolin like 2): enables, IDA PMID:24668745
- EML3 (Emsy N Terminus (ENT)/ plant Tudor-like domains-containing protein): enables, IDA PMID:29875242
- CHR17 (chromatin remodeling factor17): enables, IEA
- CHR11 (chromatin-remodeling protein 11): enables, IEA

Genes annotated directly: enables, IBA (6):
- HMG (high mobility group)
- ARP6 (actin-related protein 6)
- GTB1 (global transcription factor group B1)
- SEF (HIT-type Zinc finger family protein)
- SPT16 (global transcription factor C)
- AT1G63210 (Transcription elongation factor Spt6)

Genes annotated directly: contributes to, IBA (4):
AT4G32820 FIE HIRA LFR

Further genes annotated to more specific terms (5):
- AT1G06760 (winged-helix DNA-binding transcription factor family protein)
- AT2G30620 (winged-helix DNA-binding transcription factor family protein)
- HIS1-3 (histone H1-3)
- HMGA (high mobility group A)
- HON4 (winged-helix DNA-binding transcription factor family protein)

GO term: nucleosome binding
Binding to a nucleosome, a complex comprised of DNA wound around a multisubunit core and associated proteins, which forms the primary packing unit of DNA into higher order structures.
Identifier: GO:0031491
Parent terms: is a chromatin binding; is a protein-containing complex binding
Child terms with annotated genes: nucleosomal DNA binding (5)
